Organism: Rattus norvegicus
Source: Rat Genome Database disease ontology annotations
Evidence codes: ISO sequence orthology

Genes annotated directly (1):
- Tnfrsf13c (TNF receptor superfamily member 13C): ISO from OMIM; ISO from ClinVar PMID:17576681

Disease: common variable immunodeficiency 4
A common variable immunodeficiency that has material basis in homozygous mutation in the BAFFR gene (TNFRSF13C), which encodes the B-cell activating factor receptor, on chromosome 22q13.
Identifier: DOID:0081147
Synonyms: ANTIBODY DEFICIENCY DUE TO BAFFR DEFECT; CVID4
Parent terms: is a autosomal recessive disease; is a common variable immunodeficiency
